Organism: Homo sapiens
Source: miEAA, NPInter mature

microRNAs (1):
hsa-miR-490-3p

microRNA set: hsa circ 0103809
